Organism: Homo sapiens
Source: GenCC gene-disease validity submissions

Genes (1):
- COL25A1 (collagen type XXV alpha 1 chain): moderate (autosomal recessive, Ambry Genetics); moderate (autosomal recessive, Genomics England PanelApp); strong (autosomal recessive, Labcorp Genetics (formerly Invitae)) PMID:24453327 PMID:25500261; strong (autosomal recessive, G2P) PMID:25500261

Disease: fibrosis of extraocular muscles, congenital, 5
Identifier: MONDO:0014538
